Organism: Homo sapiens
Source: Enrichr library BioPlanet 2019
Set type: genes taking part in a curated pathway
Resource: https://tripod.nih.gov/bioplanet/

Genes (15):
- ACVR1 (activin A receptor type 1)
- ACVR2A (activin A receptor type 2A)
- ACVR2B (activin A receptor type 2B)
- BMP1 (bone morphogenetic protein 1)
- BMPR1A (bone morphogenetic protein receptor type 1A)
- BMPR1B (bone morphogenetic protein receptor type 1B)
- BMPR2 (bone morphogenetic protein receptor type 2)
- DLX5 (distal-less homeobox 5)
- MAGED1 (MAGE family member D1)
- MSX1 (msh homeobox 1)
- MSX2 (msh homeobox 2)
- SMAD1 (SMAD family member 1)
- SMAD4 (SMAD family member 4)
- SMAD5 (SMAD family member 5)
- SMAD9 (SMAD family member 9)

Gene set: BMP signaling pathway in stem cells
